Compound: FLUOXASTROBIN
Species: Homo sapiens
Database: DGIdb

Targets (4):
- PPARG (peroxisome proliferator activated receptor gamma): DTC
- AR (androgen receptor): DTC
- NR1H4 (nuclear receptor subfamily 1 group H member 4): DTC
- NFE2L2 (NFE2 like bZIP transcription factor 2): DTC
